Organism: Mus musculus
Source: Alliance of Genome Resources curated wild-type expression
Aspect: anatomical structure

Genes expressed here (7):
- Adam11 (a disintegrin and metallopeptidase domain 11): (TS28, RNA in situ) PMID:12088751
- Bsg (basigin): (TS28, RNA in situ) PMID:9572580
- Epha5 (Eph receptor A5): (TS28, knock-in reporter) PMID:19326470
- Hspb8 (heat shock protein family B (small) member 8): (TS28, RNA in situ) PMID:22213583
- Plp1 (proteolipid protein (myelin) 1): (TS28, immunohistochemistry) PMID:12966208
- Sncg (synuclein, gamma): (TS28, immunohistochemistry) PMID:14585981
- Sv2a (synaptic vesicle glycoprotein 2a): (TS27, immunohistochemistry) PMID:23937191; (TS28, immunohistochemistry) PMID:23937191

Structure: edinger-westphal nucleus
Identifier: EMAPA:35302
Parent terms: is a brainstem nucleus; part of midbrain tegmentum
